Organism: Homo sapiens
Source: Harmonizome dataset GO Biological Process Annotations 2025
Set type: biological process
Association: gene-biological process associations from curated gene annotations
Measurement: association by literature curation

Genes (8):
- MANF (mesencephalic astrocyte derived neurotrophic factor)
- XBP1 (X-box binding protein 1)
- DDIT3 (DNA damage inducible transcript 3)
- ATF6 (activating transcription factor 6)
- ATF6B (activating transcription factor 6 beta)
- CREBZF (CREB/ATF bZIP transcription factor)
- MBTPS1 (membrane bound transcription factor peptidase, site 1)
- MBTPS2 (membrane bound transcription factor peptidase, site 2)

Gene list: ATF6-mediated unfolded protein response
Link: http://amigo.geneontology.org/amigo/term/GO:0036500
